Organism: Homo sapiens
Source: KEA3, mentha library
Content: binding partners from mentha

Interacting proteins (15):
CDC37, CDC5L, CREB1, DDX42, FOS, HECW2, KLHDC3, MAPK1, MAPK14, MAPK3, MYLK2, NEDD4, RNF2, SH3KBP1, SNW1

Kinase: RPS6KA4 (ribosomal protein S6 kinase A4)
